DGIdb Drug Targets 2026
Organism: Homo sapiens
Source: Harmonizome
Sets of proteins targeted by drugs by data aggregation

## COMPOUND 13 [PMID: 17502136]
Genes: FABP5, FABP3, FABP4

## USP1 INHIBITOR 38-P2
Genes: USP1

## MCS-110
Genes: CSF1, CSF1R

## HEXYLCAINE
Genes: SCN5A, SCN10A

## MENIN INHIBITOR
Genes: KMT2A

## GSK-711701A
Genes: YES1

## COMPOUND 12 [PMID: 31990537]
Genes: LIPG

## JNJ-17216498
Genes: HRH3

## FOSPHENYTOIN
Genes: HLA-B, SCN5A, CYP2C9

## NIZATIDINE
Genes: HRH2, TAC1

## [125I]1DME
Genes: NPFFR1

## XL820
Genes: PDGFRB, KIT, KDR, PDGFRA, FLT4, FLT1

## MM-151
Genes: ERBB3, EGFR

## TIOTROPIUM BROMIDE
Genes: CHRM3

## HYDROCORTISONE HEMISUCCINATE ANHYDROUS
Genes: NFE2L2

## [3H]4-DAMP
Genes: CHRM3

## BROMPERIDOL
Genes: DRD2, CYP2D6, CYP3A4

## LYS[Z(NO2)]-LYS[Z(NO2)]
Genes: SLC15A2, SLC15A1

## GMA-161
Genes: FCGR3A

## 3-HYDROXY CAPRIC ACID
Genes: GPR84

## WAY-100135
Genes: HTR1A

## PTHRP
Genes: PRLHR

## [125I][TYR4]GHRELIN (HUMAN)
Genes: GHSR

## COMPOUND 20O [PMID: 22984835]
Genes: P2RY12

## PHA-665752
Genes: MET, FGFR2, KRAS, FGFR1

## [125I]EPIBATIDINE
Genes: CHRNB4, CHRNA3, CHRNA2, CHRNA4, CHRNA7

## ALFIMEPRASE
Genes: FGG, FGA, FGB

## ORG 24598
Genes: SLC6A9

## PRAMLINTIDE
Genes: RAMP2, RAMP3, RAMP1, CALCR, GLP1R, TP53

## COMPOUND 10D [PMID: 34855388]
Genes: RXFP3, RXFP4

